Organism: Drosophila melanogaster
Source: FlyEnrichr library GO Biological Process GeneRIF Predicted zscore
Set type: genes predicted for the term from their co-expression with genes already linked to it

Genes (62):
Als2, AP-1gamma, BicD, bin3, Brca2, Bruce, Capr, Chd1, Csk, Dcr-1, Dhc64C, DIP2, disp, E(bx), east, enok, fs(1)h, Girdin, Gprk2, hang, Hcs, Kdm2, kis, klar, kug,
larp, mask, mei-41, mld, mop, msps, mus101, nej, Nup153, Nup358, Nup98-96, osa, pds5, Polr2A, pps, Ranbp21, raptor, RhoGEF2, rictor, Rme-8, rno, Rnp4F, Rok, Scm, Sec16,
Sik3, skd, Slik, Sos, spen, Tlk, mTor, Uba1, Ubr3, wge, woc, wts

Gene list: oocyte growth (GO:0001555)
